GO term: regulation of RNA splicing
Species: Schizosaccharomyces pombe
Database: Gene Ontology annotations
Description: Any process that modulates the frequency, rate or extent of RNA splicing, the process of removing sections of the primary RNA transcript to remove sequences not present in the mature form of the RNA and joining the remaining sections to form the mature form of the RNA.
Identifier: GO:0043484
Parent terms: is a regulation of gene expression; is a regulation of primary metabolic process
Regulates: regulates RNA splicing
Child terms with annotated genes: positive regulation of RNA splicing (4); regulation of mRNA splicing, via spliceosome (10)
Aspect: biological process
Evidence codes: IBA biological aspect of ancestor

Genes annotated directly (1):
- lkh1 (dual-specificity): involved in, IBA

Further genes annotated to more specific terms (9):
- cka1 (serine/threonine protein kinase Cka1)
- dsk1 (SR protein-specific kinase Dsk1)
- prp24 (RNA-binding protein Prp24)
- prp4 (serine/threonine protein kinase Prp4)
- rbm10 (RNA-binding protein)
- saf5 (protein saf5)
- SPOM_SPAC222.18 (Srp1 family splicing factor)
- SPOM_SPAC29A4.06C (splicing protein)
- tcg1 (single-stranded telomeric-binding protein Tgc1)
